GO term: DNA nucleotidylexotransferase activity
Species: Schizosaccharomyces pombe
Database: Gene Ontology annotations
Description: Catalysis of the reaction: deoxynucleoside triphosphate + DNA(n) = diphosphate + DNA(n+1); template-independent extension of the 3'-end of a DNA strand by one nucleotide at a time.
Identifier: GO:0003912
Parent terms: is a DNA polymerase activity
Aspect: molecular function
Evidence codes: IDA direct assay

Shown not to apply (1):
- pol4 (DNA polymerase X family): enables, IDA PMID:16120966
